Structure: eye disc anterior to the morphogenetic furrow
Species: Drosophila melanogaster
Database: Alliance of Genome Resources curated wild-type expression
Description: Portion of imaginal disc epithelium which is anterior to the morphogenetic furrow of the eye disc.
Identifier: FBbt:00007142
Parent terms: is a portion of tissue; part of eye disc

Genes expressed here (53):
- Actbeta (Activin-beta): (wandering third instar larval stage, RNA in situ) PMID:18820452
- Apc2 (Adenomatous polyposis coli 2): (third instar larval stage, immunohistochemistry) PMID:10473121
- ato (atonal): (third instar larval stage, in situ reporter) PMID:9716538; (third instar larval stage, immunohistochemistry) PMID:22275119; 1 more
- Axud1 (AXIN1 up-regulated 1): (third instar larval stage, RNA in situ) PMID:19084594
- capt (capulet): (wandering third instar larval stage, RNA in situ) PMID:10847682
- CG14598 (uncharacterized protein): (third instar larval stage, transcript expression) PMID:17553483
- CG34347 (uncharacterized protein): (third instar larval stage, transcript expression) PMID:17553483
- CG43861 (uncharacterized protein): (third instar larval stage, transcript expression) PMID:17553483
- cic (capicua): (third instar larval stage, immunohistochemistry) PMID:17398096; (adult stage, immunohistochemistry) PMID:23429853
- CtBP (C-terminal Binding Protein): (wandering third instar larval stage, immunohistochemistry) PMID:22019301
- dac (dachshund): (wandering third instar larval stage, immunohistochemistry) PMID:12231630
- dan (distal antenna): (early third instar larval stage, immunohistochemistry) PMID:17493605
- danr (distal antenna-related): (early third instar larval stage, immunohistochemistry) PMID:17493605
- dlg1 (discs large 1): (third instar larval stage, immunohistochemistry) PMID:18501681
- dpp (decapentaplegic): (third instar larval stage, in situ reporter) PMID:8681796
- Dref (DNA replication-related element factor): (third instar larval stage, RNA in situ) PMID:15964814; (wandering third instar larval stage, immunohistochemistry) PMID:11585906
- ed (echinoid): (third instar larval stage, immunohistochemistry) PMID:20110316
- elB (elbow B): (late third instar larval stage, in situ reporter) PMID:17014842; (late third instar larval stage, immunohistochemistry) PMID:17014842
- ey (eyeless): (wandering third instar larval stage, in situ reporter) PMID:10198632; (wandering third instar larval stage, in situ reporter) PMID:16930955; 7 more
- eya (eyes absent): (wandering third instar larval stage, immunohistochemistry) PMID:12231630
- eyg (eyegone): (third instar larval stage, RNA in situ) PMID:18275947
- Fs (Follistatin): (third instar larval stage, RNA in situ) PMID:19241394
- GM130 (Golgi matrix protein 130 kD): (third instar larval stage, transcript expression) PMID:17553483
- Hipk (Homeodomain interacting protein kinase): (third instar larval stage, RNA in situ) PMID:19013449
- hry (hairy): (third instar larval stage, in situ reporter) PMID:11861566; (third instar larval stage, in situ reporter) PMID:8898233
- Hs6st (Heparan sulfate 6-O-sulfotransferase): (third instar larval stage, RNA in situ) PMID:11278892
- hth (homothorax): (wandering third instar larval stage, immunohistochemistry) PMID:12231630
- kis (kismet): (third instar larval stage, immunohistochemistry) PMID:18832354
- Mad (Mothers against dpp): (third instar larval stage, immunohistochemistry) PMID:16412615; (third instar larval stage, immunohistochemistry) PMID:20214806; 1 more
- mew (multiple edematous wings): (third instar larval stage, immunohistochemistry) PMID:25533344
- mri (mrityu): (third instar larval stage, RNA in situ) PMID:17486548
- noc (no ocelli): (late third instar larval stage, in situ reporter) PMID:17014842; (late third instar larval stage, immunohistochemistry) PMID:17014842
- Ns2 (Nucleostemin 2): (third instar larval stage, RNA in situ) PMID:20944412
- Optix (optix): (third instar larval stage, immunohistochemistry) PMID:23792115; (late third instar larval stage, RNA in situ) PMID:10751176
- prg (piragua): (third instar larval stage, RNA in situ) PMID:28011160
- Prosalpha4 (Proteasome alpha4 subunit): (third instar larval stage, RNA in situ) PMID:16410550
- puc (puckered): (third instar larval stage, in situ reporter) PMID:12324941
- Rpt2 (Regulatory particle triple-A ATPase 2): (third instar larval stage, RNA in situ) PMID:16410550
- sens (senseless): (third instar larval stage, immunohistochemistry) PMID:26876750
- so (sine oculis): (late third instar larval stage, RNA in situ) PMID:10751176; (third instar larval stage, immunohistochemistry) PMID:24009524
- SP1029 (SP1029): (third instar larval stage, transcript expression) PMID:17553483
- St2 (Sulfotransferase 2): (third instar larval stage, RNA in situ) PMID:23865965
- stg (string): (third instar larval stage, RNA in situ) PMID:17714699
- su(f) (suppressor of forked): (third instar larval stage, in situ reporter) PMID:11105753; (third instar larval stage, immunohistochemistry) PMID:11105753
- tio (tiptop): (wandering third instar larval stage, RNA in situ) PMID:19347955
- tnc (tenectin): (third instar larval stage, RNA in situ) PMID:20152825
- toe (twin of eyg): (third instar larval stage, RNA in situ) PMID:18275947
- Tom (Twin of m4): (third instar larval stage, RNA in situ) PMID:11044604
- Torsin (torsin): (adult stage, immunohistochemistry) PMID:16967506
- toy (twin of eyeless): (wandering third instar larval stage, RNA in situ) PMID:10198632; (third instar larval stage, immunohistochemistry) PMID:19484263
- tsh (teashirt): (wandering third instar larval stage, immunohistochemistry) PMID:12231630; (wandering third instar larval stage, RNA in situ) PMID:19347955
- unk (unkempt): (larval stage, immunohistochemistry) PMID:25210733
- wech (wech): (third instar larval stage, RNA in situ) PMID:18069688
